RPL27 (Homo sapiens): relations recorded in MSigDB transcription factor motif sets

RPL27 has its expression controlled by ELK1; GABPA; GABPB1; GABPB2; PPARA; PPARG.